Organism: Homo sapiens
Source: Enrichr library Reactome 2022
Set type: genes taking part in a curated pathway
Resource: https://reactome.org/download-data

Genes (64):
DPYSL2, GSK3B, PLXNB1, ERBB2, ARHGEF12, SEMA6D, PLXNA4, ITGB1, PLXNA1, TYROBP, TREM2, MYH9, SEMA3A, ROCK2, PLXNA3, RHOA, MYL12B, PLXND1, PIP5K1C, NRP1, PLXNB3, MYL6, PKN1, CD72, MYH14,
FYN, CDK5R1, SEMA4A, RHOC, PKN2, TLN1, PLXNA2, FES, ROCK1, PTPRC, ARHGEF11, MYH10, PLXNC1, SEMA5A, SEMA3E, CRMP1, SEMA6A, HSP90AB1, RND1, RHOB, DPYSL5, RRAS, MYL9, SEMA4D, VPS72,
ITGA1, LIMK1, RNMT, ARHGAP35, CDK5, LIMK2, FARP2, DPYSL4, ARHGEF7, HSP90AA1, RNASE1, SEMA7A, MYH11, DPYSL3

Set: Semaphorin Interactions R-HSA-373755
